Set: NAT8
Species: Homo sapiens
Database: Harmonizome dataset Pathway Commons Protein-Protein Interactions
Description: N-acetyltransferase 8 (GCN5-related, putative). This gene, isolated using the differential display method to detect tissue-specific genes, is specifically expressed in kidney and liver. The encoded protein shows amino acid sequence similarity to N-acetyltransferases. A similar protein in Xenopus affects cell adhesion and gastrulation movements, and may be localized in the secretory pathway. A highly similar paralog is found in a cluster with this gene. [provided by RefSeq, Sep 2008] (NCBI Entrez Gene Database, 9027)
Link: http://www.ncbi.nlm.nih.gov/gene/9027
Set type: interacting protein
Association: protein-protein associations from low-throughput or high-throughput protein-protein interaction data
Measurement: association by data aggregation

Genes (3):
- SMAD4 (SMAD family member 4)
- TGFBR1 (transforming growth factor beta receptor 1)
- HNF4A (hepatocyte nuclear factor 4 alpha)
